optic atrophy 12
Mus musculus, Alliance of Genome Resources disease annotations

An optic atrophy that is characterized by slowly progressive visual impairment with onset usually in the first decade and that has material basis in heterozygous mutation in the AFG3L2 gene on chromosome 18p11.

Identifier: DOID:0080840
Synonyms: OPA12
Parent terms: is a autosomal dominant disease; is a Hereditary Optic Atrophies
Evidence codes: IEA electronic annotation

Associated genes (2):
- Afg3l2 (AFG3-like AAA ATPase 2): implicated via orthology, IEA based on AFG3 (Sce), AFG3L2 (Hsa), YTA12 (Sce)
- Afg3l1 (AFG3-like AAA ATPase 1): implicated via orthology, IEA based on AFG3 (Sce), YTA12 (Sce)
